THAP4 (THAP domain containing 4)
Homo sapiens, ChEA3 tissue library, adipose

Content: genes co-expressed with the factor in samples of this tissue

Co-expressed genes (300):
SENP3, APRT, RPUSD1, POP7, PGAP6, BCKDK, MRPL28, COPE, GRWD1, MRPL4, TSSC4, STK11, INTS5, ADRM1, MRPS12, ZNF787, MPG, TBL3, SLC10A3, MRM1, MRPL21, DGCR6L, NR1H2, PEX10, COMMD5,
LMAN2, SNAPC2, LSM4, MACROD1, HPS6, DDX49, CHLSN, SCAND1, MRPS34, MBD3, NT5C, EXOSC4, ENDOG, SLC39A3, MIGA2, C8orf82, UQCC4, SAC3D1, POLD2, YIPF2, NUDT16L1, SARS2, PAOX, ARMC6, YIF1A,
SLX9, TIMM13, ABHD8, TSEN34, NFKBIL1, KIAA2013, TTLL12, CDC34, OXLD1, SLC25A11, PTDSS2, NHP2, NME3, VPS37D, ANTKMT, TSR3, ZNHIT2, FAM174C, ENTR1, CYC1, PUF60, BCAT2, TMEM115, SELENOO, BOP1,
FBXW5, ECSIT, TMEM250, NCLN, RPP25L, UBL7, PTGES2, ADCK5, ZNF672, FDX2, FPGS, LRRC47, ATG4D, NECAB3, PSMD3, JMJD4, GAMT, BORCS6, CTU1, PSMG3, CCDC71, MLF2, OGFR, BSG, FAAP100,
SURF2, ZNF837, MON1A, OAZ1, LYPLA2, ABHD14A, BOLA2B, SDHAF1, MLST8, ISOC2, TWF2, PIERCE1, MRPS18A, PYCR3, SLC66A1, SIRT6, COA4, PRELID1, DOHH, FTSJ1, B3GAT3, ZMYND19, TRMT61A, STX10, SEC13,
DDA1, RPL36, NOSIP, FBXW9, YIF1B, MIIP, RAB40C, ABHD16B, GIPC1, MRPS26, FIBP, SNAP47, MRPL37, CCDC85B, NDUFA11, PHPT1, MCRIP1, FASTK, TAF6L, NR2F6, FARSA, PFKL, TUFM, PGP, ZNF524,
ADISSP, AURKAIP1, BBLN, EARS2, NOC2L, DVL1, MRPL38, IRF2BP1, SMPD2, NDUFB11, UBTD1, MRPS24, BLOC1S4, SSNA1, EIF3G, PIN1, MRPL43, B3GALT6, TRAP1, ATAD3A, ERI3, PTRHD1, GCAT, FBXL15, RCC1L,
CIAO3, POMGNT2, TMEM177, RAC3, CPTP, TIGD5, PITPNM1, SCO2, IMP3, THAP11, TIMM17B, RPS2P32, DOLK, UFSP1, NAA38, LRRC41, PTRH1, TMEM129, COMMD1, RUVBL2, PIAS4, DEAF1, BYSL, NUDT8, VPS18,
SCYL1, PPP1R14B, AP2S1, POLRMT, FLYWCH2, OGFOD3, DOLPP1, CYB561D2, TMEM161A, FAM53A, PDF, MAP2K2, CUTA, SAMD1, TIMM22, ZNF771, NDUFV1, TPGS1, RPS19BP1, RRP9, ALG3, LONP1, SPSB2, AP5Z1, GNB1L,
MZT2B, ENTPD6, BOLA1, DUS3L, PPP2R1A, MPST, BRMS1, TUBB6, ALG12, PLPP7, HSPBP1, ZNF768, SLC27A4, NDUFS8, DPP3, CCDC22, MED26, PLEKHJ1, RHOD, TMEM187, AC004967.7, CHCHD2, CCDC106, RPUSD2, GEMIN7,
CLMB, ZNF511, SPINDOC, IDH3G, ZMAT5, DPP7, GFUS, MCRIP2, ZNRD2, TMEM147, COX8A, RPS5, ECI1, SSR4, TMEM223, EIF4EBP1, ST6GALNAC4, TARBP2, MAD2L2, DNAAF5, COPS7A, CHMP1A, MRPL57, CLTA, C1orf53,
MRPL14, RPL18A, METTL26, JMJD7, FASTKD4, HMOX2, THOP1, H2AJ, TMEM141, PWWP2B, B9D1, AKT1, DPH2, ELOB, DDX28, RNF187, TBCB, JOSD2, DDT, ANKRD24, IMPDH1, TPRA1, CCT7, HACL2, TBCC
